# HAND2 (heart and neural crest derivatives expressed 2)

Organism: Homo sapiens
Source: ChEA3 tissue library, brain
Content: genes co-expressed with the factor in samples of this tissue

Co-expressed genes (300):
AKAP4, AFP, DCN, HAND1, IGFBP3, IGF2, COL5A1, TBX3, COL3A1, CPZ, FGB, DSP, AHSG, ODAM, RHOXF1P3, CLDN6, CTB-60B18.23, HSPG2, KRT8, KRT18, SPINT1, CDH1, MXRA5, CGB7, WNT6,
BNC1, GABRP, MME, KANK4, COL12A1, CDH3, RHOXF1P1, COL15A1, KB-1269D1.8, CTB-60B18.22, ITGB6, ARSI, SP6, LYPD6B, ADAMTSL4, HAPLN1, KRT6A, LAMA5, TPM1, SLC2A3, FGA, COL5A2, FGG, LAMB1, ANO9,
BCAM, ADGRA2, VTCN1, VGLL1, GATA3, GDF6, AHNAK, APOA4, COL17A1, PTK7, RP1-232L24.2, CDC42BPG, PKP2, APOB, APOC3, CCN4, FMOD, ITGA9, PRR15, GATA6, APOA1, FBLN1, S100A11, VTN, MAN1A1,
CDX2, PROK1, SERPINA7, FREM2, AMOT, EPS8L2, TINAGL1, SERPINA1, DSG2, EPAS1, GRHL2, COL18A1, SLC7A5, KRT19, MYL7, FBXL21P, ADAMTS18, CST1, NID2, RP11-321C24.4, VIT, RP11-652G5.1, MMP23A, FBN3, ANXA3,
RHOXF1P2, RBBP8NL, PKP3, PRSS8, RRBP1, OR5AK2, YAP1, BDKRB2, EDDM3A, PCOLCE, PIEZO1, OVOL1, POSTN, NBEAL2, HPGD, WNT2, BAMBI, EPCAM, PERP, PAPPA2, FLNB, MFSD6L, NYNRIN, JUP, TNFSF8,
FURIN, MFAP4, TGFBR3, PRSS12, COL26A1, SVEP1, CLDN7, SEMA3D, ESRP1, POGLUT3, RP11-17P16.2, GJA5, AFAP1L2, P4HB, URAD, DAG1, AC009963.4, SACK1B, EDNRA, ADAMTS9, NDST1, DDR2, FERMT1, KDF1, CAPN2,
FSTL1, SLC27A6, AP1M2, FABP1, PRRT4, LRRC32, ACSM4, CNOT12, S100A10, IRF6, PPL, CARD11, CALR, WDR86, FKBP10, CTAGE8, ADAMTS1, COL1A2, SERPINH1, MYO1D, CAPN1, ENPEP, CTSV, ERRFI1, LRRN4,
TPM4, TBX2, DACT1, SEMA3F, PERM1, SH2D4A, LRATD2, ST14, MYL9, GAL3ST2, FIGNL2, SLC22A3, SLC12A4, ISYNA1, FN1, SVIL, PTPRF, EMILIN1, NPNT, COL21A1, PDIA3, COL1A1, RP11-807E13.3, PRSS22, PEAR1,
PRKCSH, TEAD3, CGB5, PHLDB2, KRT16P1, CREB3L2, SMTNL2, F11R, HDLBP, LAMC1, CASR, COL14A1, SULF2, GANAB, ACTN4, DOK4, BCL9L, CLIC4, TNS3, SLCO2A1, CREB3L1, RBMS1, JPH2, ATP7B, MYOF,
ANKRD63, LASP1, COL16A1, PRAG1, MEGF6, FLNC, STK26, ZBED2, COL6A2, MMP2, RARG, CGN, MYH9, COL6A3, CLCN5, SLC39A7, DSC2, GALNT3, CRYBG2, ISY1-RAB43, PDGFRB, HOXA10, KRTAP21-1, DSC3, PBX2,
NHSL3, OR2T1, KRT6C, TNFRSF21, TWIST1, SLC40A1, ARHGEF34P, CSPG4, SEPTIN9, KCTD12, GCNT1P3, KIAA0040, MAZ, ARHGAP28, SERPINA6, ANXA1, KIRREL1, PITX2, PODXL, LMNTD2, NTF4, TLN1, BMP4, CGB8, FLYWCH1P1,
LAPTM4A, SNAI2, SEC61A1, MYADM, PXDN, CDC50B, IGSF3, MYO1C, ANKRD52, PRRX1, ARHGEF5, FBN2, HOXD11, HNRNPLP1, MMP14, CYBA, IQGAP1, SLIT3, CXCL14, RAB25, GLB1, SLC4A2, LUM, ADAMTS15, FOXE3
